Structure: fast muscle myoblast
Species: Danio rerio
Database: Alliance of Genome Resources curated wild-type expression
Description: A skeletal muscle myoblast that differentiates into fast muscle fibers.
Identifier: ZFA:0009369
Synonyms: fast muscle myoblasts
Parent terms: is a skeletal muscle myoblast
Aspect: zebrafish anatomy

Genes expressed here (14):
- acta1b (actin alpha 1, skeletal muscle b): (Segmentation:14-19 somites, RNA in situ) PMID:17537787
- cdkn1ca (cyclin dependent kinase inhibitor 1Ca): (Segmentation:14-19 somites, RNA in situ) PMID:21147088
- ctnnb1 (catenin beta 1): (Segmentation:5-9 somites, immunohistochemistry) PMID:22553210
- hsp90aa1.1 (heat shock protein 90 alpha family class A member 1, tandem duplicate 1): (Segmentation:14-19 somites, RNA in situ) PMID:19141670
- jam2a (junctional adhesion molecule 2a): (Segmentation:20-25 somites, expression assay) PMID:35709765; (Segmentation:10-13 somites, RNA in situ) PMID:22180726
- jam3b (junctional adhesion molecule 3b): (Segmentation:14-19 somites, RNA in situ) PMID:22180726; (Segmentation:10-13 somites, RNA in situ) PMID:22180726; 2 more
- kirrel2 (kirre like nephrin family adhesion molecule 2): (Segmentation:10-13 somites, RNA in situ) PMID:22180726; (Segmentation:10-13 somites, RNA in situ) PMID:17529975; 2 more
- mef2d (myocyte enhancer factor 2d): (Segmentation:14-19 somites, RNA in situ) PMID:17537787
- meox1 (mesenchyme homeobox 1): (Segmentation:14-19 somites, RNA in situ) PMID:19141670
- myf5 (myogenic factor 5): (Segmentation:5-9 somites, RNA in situ) PMID:21147088
- myhz1.1 (myosin, heavy polypeptide 1.1, skeletal muscle): (Segmentation:14-19 somites, RNA in situ) PMID:17537787
- myod1 (myogenic differentiation 1): (Segmentation:10-13 somites, RNA in situ) PMID:17638597; (Segmentation:14-19 somites, RNA in situ) PMID:17537787; 2 more
- myog (myogenin): (Segmentation:10-13 somites, RNA in situ) PMID:17638597
- plekho1b (pleckstrin homology domain containing O1b): (Segmentation:5-9 somites, immunohistochemistry) PMID:22553210
